GO term: butyrate catabolic process
Species: Canis lupus familiaris
Database: Gene Ontology annotations
Description: The chemical reactions and pathways resulting in the breakdown of butyrate, the anion of butyric acid.
Identifier: GO:0046359
Synonyms: butanoic acid breakdown; butanoic acid catabolic process; butanoic acid catabolism; butanoic acid degradation; butyrate breakdown; butyrate catabolism
Parent terms: is a butyrate metabolic process; is a short-chain fatty acid catabolic process
Aspect: biological process
Evidence codes: IBA biological aspect of ancestor; IEA electronic annotation

Genes annotated directly (1):
- ACADS (acyl-CoA dehydrogenase short chain): involved in, IBA; IEA
